Organism: Homo sapiens
Source: miEAA, miRPathDB Reactome mature

microRNAs (6):
- hsa-miR-101-3p
- hsa-miR-130a-3p
- hsa-miR-181c-5p
- hsa-miR-202-5p
- hsa-miR-21-5p
- hsa-miR-590-5p

microRNA set: Loss of Function of TGFBR2 in Cancer
